# Cbx1 (chromobox 1)

Organism: Mus musculus
Source: TransmiR v3, ChIP-seq

Level 1: binding at a predicted promoter (10):
- mmu-mir-101c
- mmu-mir-1933
- mmu-mir-340
- mmu-mir-3473d
- mmu-mir-5620
- mmu-mir-6236
- mmu-mir-7021
- mmu-mir-8099-1
- mmu-mir-8109
- mmu-mir-8115

Level 2: binding at a promoter supported by high-throughput data (3):
- mmu-mir-186
- mmu-mir-598
- mmu-mir-6977
